Organism: Mus musculus
Source: MSigDB 2026.2.Mm, GO biological process

Members (10):
- Tbx5 (T-box 5)
- Tbx3 (T-box 3)
- Isl1 (ISL1 transcription factor, LIM/homeodomain)
- Maml1 (mastermind like transcriptional coactivator 1)
- Bmpr1a (bone morphogenetic protein receptor, type 1A)
- Popdc2 (popeye domain containing 2)
- Popdc1 (popeye domain cAMP effector 1)
- Tbx18 (T-box18)
- Nkx2-5 (NK2 homeobox 5)
- Shox2 (SHOX homeobox 2)

Gene list: GOBP_CARDIAC_PACEMAKER_CELL_DEVELOPMENT
cardiac pacemaker cell development
Exact source: GO:0060926
